# Peyer's patch development

Organism: Rattus norvegicus
Source: Gene Ontology annotations
Aspect: biological process
Evidence codes: ISO sequence orthology

The process whose specific outcome is the progression of Peyer's patches over time, from their formation to the mature structure. Peyer's patches are typically found as nodules associated with gut epithelium with distinct internal structures including B- and T-zones for the activation of lymphocytes.

Genes annotated directly (1):
- Rorc (RAR-related orphan receptor C): involved in, ISO

Genes annotated directly: acts upstream of or within, ISO (9):
Stat5a, Id2, Ada, Stat5b, Nkx2-3, Tcf3, Cacnb4, Tox, Ikzf1

Further genes annotated to more specific terms (2):
- Ret (ret proto-oncogene)
- Artn (artemin)

Identifier: GO:0048541
Parent terms: is a mucosa-associated lymphoid tissue development
Child terms with annotated genes: Peyer's patch morphogenesis (2)
